Disease: Roberts syndrome
Species: Saccharomyces cerevisiae S288C
Database: Alliance of Genome Resources disease annotations
Description: A syndrome characterized by tetraphocomelia, craniofacial anomalies, growth retardation, intellectual disability, and cardiac and renal abnormalities that has material basis in homozygous or compound heterozygous mutation in the ESCO2 gene on chromosome 8p21.1.
Identifier: DOID:5325
Synonyms: Appelt-Gerken-Lenz syndrome; hypomelia hypotrichosis facial hemangioma syndrome; long bone deficiencies associated with cleft lip-palate; pseudothalidomide syndrome; RBS; Roberts-SC phocomelia syndrome
Parent terms: is a autosomal recessive disease; is a syndrome; is a Ectromelia; is a Hypertelorism; is a Craniofacial Abnormalities
Evidence codes: IEA electronic annotation; IMP mutant phenotype; ISS sequence or structural similarity

Associated genes (3):
- ECO1 (Eco1p): implicated, IMP PMID:35736360; ISS based on ESCO2 (Hsa) PMID:35736360 | implicated via orthology, IEA based on ESCO2 (Hsa)
- MCD1 (kleisin alpha): implicated, ISS based on RAD21 (Hsa) PMID:20451387
- SEC23 (GTPase-activating protein SEC23): implicated, IMP PMID:34897432; ISS based on SEC23A (Hsa) PMID:34897432
